Organism: Homo sapiens
Source: miEAA, NPInter mature

microRNAs (26):
- hsa-miR-101-3p
- hsa-miR-103a-2-5p
- hsa-miR-107
- hsa-miR-122-3p
- hsa-miR-1283
- hsa-miR-144-3p
- hsa-miR-155-3p
- hsa-miR-204-5p
- hsa-miR-211-5p
- hsa-miR-219a-2-3p
- hsa-miR-2277-3p
- hsa-miR-3116
- hsa-miR-3121-3p
- hsa-miR-371a-3p
- hsa-miR-374c-5p
- hsa-miR-378a-3p
- hsa-miR-378b
- hsa-miR-378c
- hsa-miR-422a
- hsa-miR-4308
- hsa-miR-432-3p
- hsa-miR-493-3p
- hsa-miR-615-3p
- hsa-miR-618
- hsa-miR-655-3p
- hsa-miR-760

microRNA set: SOCS7
